Organism: Xenopus tropicalis
Source: Gene Ontology annotations
Aspect: molecular function
Evidence codes: IBA biological aspect of ancestor; IEA electronic annotation; ISS sequence or structural similarity

Genes annotated directly (1):
- ficd (FIC domain containing): enables, IEA; ISS; IBA

GO term: AMPylase activity
Catalysis of the reaction: ATP + protein = diphosphate + adenylyl-protein; mediates the addition of an adenylyl (adenosine 5'-monophosphate; AMP group) to L-serine, L-threonine, and L-tyrosine residues in target proteins.
Identifier: GO:0070733
Synonyms: adenosine monophosphate-protein transferase activity
Parent terms: is a adenylyltransferase activity
